Organism: Homo sapiens
Source: CellMarker 2.0
Tissue: Pancreas
Condition: Pancreatic Ductal Adenocarcinoma

Marker genes (12):
- CDH2 (cadherin 2): experiment (PMID 31134896)
- FN1 (fibronectin 1): experiment (PMID 33819739)
- MMP7 (matrix metallopeptidase 7): experiment (PMID 33819739)
- N-cadherin: experiment (PMID 32753651)
- SNAI1 (snail family transcriptional repressor 1): experiment (PMID 32753651)
- SNAI2 (snail family transcriptional repressor 2): experiment (PMID 31134896)
- VIM (vimentin): experiment (PMID 31134896, 33819739)
- vimentin: experiment (PMID 31685994)
- Vimentin: experiment (PMID 32753651)
- VIMENTIN: experiment (PMID 33158812)
- ZEB1 (zinc finger E-box binding homeobox 1): experiment (PMID 31134896)
- ZEB2 (zinc finger E-box binding homeobox 2): experiment (PMID 31134896)

Cell type: Mesenchymal cell, Pancreas, Pancreatic Ductal Adenocarcinoma
Cell Ontology: CL:0008019
Papers: Transcriptional control of subtype switching ensures adaptation and growth of pancreatic cancer. eLife 2019 (PMID 31134896) | CD9 identifies pancreatic cancer stem cells and modulates glutamine metabolism to fuel tumour growth. Nature cell biology 2019 (PMID 31685994) | TET1 downregulates epithelial-mesenchymal transition and chemoresistance in PDAC by demethylating CHL1 to inhibit the Hedgehog signaling pathway. Oncogene 2020 (PMID 32753651) | Loss of ARID1A Promotes Epithelial-Mesenchymal Transition and Sensitizes Pancreatic Tumors to Proteotoxic Stress. Cancer research 2020 (PMID 33158812) | Single-cell RNA-seq reveals dynamic change in tumor microenvironment during pancreatic ductal adenocarcinoma malignant progression. EBioMedicine 2021 (PMID 33819739)
